Gene set: actin nucleation (GO:0045010)
Species: Caenorhabditis elegans
Database: WormEnrichr library GO Biological Process AutoRIF Predicted zscore
Set type: genes predicted for the term from their co-expression with genes already linked to it

Genes (200):
aat-3, afd-1, ajm-1, alg-1, apa-2, apl-1, atf-2, atf-6, B0198.3, B0353.1, bed-2, C06B8.7, C16H3.3, cam-1, cbp-1, cdc-25.2, cdh-3, cdh-9, ced-11, ceh-20, ceh-58, cey-1, chd-3, chd-7, chts-1,
clec-78, cnt-2, coh-1, col-121, col-76, col-99, crb-1, csk-1, cutl-28, D2005.6, daf-19, ddr-1, ddr-2, dep-1, dex-1, dgn-1, din-1, dip-2, dlg-1, dpy-17, dpy-27, dyf-7, dys-1, ebax-1, efn-4,
egl-27, egl-30, egl-46, elks-1, enpl-1, ephx-1, epn-1, F07C6.4, F10G8.8, F11D5.1, F14B4.1, F20C5.6, F46H5.4, F47G4.4, F52G3.1, F53B3.5, flcn-1, fln-2, fmi-1, frm-2, ftt-2, fzr-1, gap-2, gck-4, gei-4,
gei-8, gogo-1, gpb-1, grdn-1, hbl-1, hlb-1, hmp-1, hmr-1, hst-3.2, ifa-3, igcm-1, igcm-3, ina-1, jac-1, jmjd-3.1, K09F5.6, K10C3.4, kal-1, klc-2, lam-2, ldb-1, let-526, let-711, lgl-1, lin-17,
lin-59, lrch-1, lron-11, M03D4.4, mab-20, madd-2, magi-1, mbk-2, mel-11, mig-10, mig-15, mig-38, mig-6, miz-1, mrck-1, myrf-2, nab-1, ncam-1, nlr-1, nsy-4, osg-1, par-1, pat-9, pha-4, pis-1,
pkn-1, plx-1, plx-2, pqn-41, ptp-1, ptp-3, ptr-25, ptrn-1, R03H10.2, R04E5.8, R09E10.5, rab-11.1, rga-2, rga-9, rgl-1, rho-1, rig-1, rin-1, rpm-1, rsf-1, sam-10, sax-3, scd-1, sdn-1, sec-16A.2,
set-16, set-19, shn-1, skr-21, sma-1, sma-9, smp-1, snf-1, sor-1, spc-1, src-1, sup-12, sup-26, sup-37, syd-2, syd-9, syg-1, syg-2, T04F8.9, T09B4.5, tag-278, ten-1, tln-1, toca-1, tol-1,
ttbk-7, ttx-1, ttyh-1, unc-33, unc-34, unc-44, unc-5, unc-53, unc-70, unc-73, unc-83, unc-84, vab-1, vab-3, vav-1, W01C8.5, W03G11.4, Y39G10AR.11, Y64G10A.7, Y75B8A.6, zag-1, zfp-1, ZK287.1, zoo-1, ztf-6
